GO term: inositol hexakisphosphate 5-kinase activity
Species: Caenorhabditis elegans
Database: Gene Ontology annotations
Description: Catalysis of the reaction: 1D-myo-inositol hexakisphosphate + ATP = 5-diphospho-1D-myo-inositol 1,2,3,4,6-pentakisphosphate + ADP.
Identifier: GO:0000832
Synonyms: ATP:1D-myo-inositol-hexakisphosphate 5-phosphotransferase activity
Parent terms: is a inositol hexakisphosphate kinase activity
Aspect: molecular function
Evidence codes: ISS sequence or structural similarity

Genes annotated directly (1):
- F46F11.1 (Inositol hexakisphosphate and diphosphoinositol-pentakisphosphate kinase): enables, ISS
